Organism: Xenopus tropicalis
Source: Alliance of Genome Resources disease annotations (part 1 of 2)
Further genes annotated only to more specific terms: 1124
Evidence codes: IEA electronic annotation

Associated genes (494):
- a2m: marker via orthology, IEA based on A2M (Hsa)
- a2mb: marker via orthology, IEA based on A2M (Hsa) | implicated via orthology, IEA based on A2m (Rno)
- abcc9: marker via orthology, IEA based on Abcc9 (Rno)
- acacb: marker via orthology, IEA based on Acacb (Rno)
- ace: implicated via orthology, IEA based on ACE (Hsa); IEA based on ACE (Hsa), Ace (Rno) | marker via orthology, IEA based on Ace (Rno)
- ace2: implicated via orthology, IEA based on ACE2 (Hsa) | marker via orthology, IEA based on Ace2 (Rno)
- acot2 (acyl-CoA thioesterase 2): marker via orthology, IEA based on Acot2 (Rno)
- acta1: marker via orthology, IEA based on Acta1 (Rno)
- acvr1b: marker via orthology, IEA based on Acvr1b (Rno)
- ada: marker via orthology, IEA based on ADA (Hsa)
- ada.2: marker via orthology, IEA based on ADA (Hsa)
- adam17 (ADAM metallopeptidase domain 17): marker via orthology, IEA based on Adam17 (Rno)
- adamts13: marker via orthology, IEA based on ADAMTS13 (Hsa)
- adipoq: marker via orthology, IEA based on ADIPOQ (Hsa)
- adm (adrenomedullin): marker via orthology, IEA based on ADM (Hsa) | implicated via orthology, IEA based on Adm (Rno)
- adora1 (adenosine A1 receptor): implicated via orthology, IEA based on Adora1 (Rno)
- adrb1: implicated via orthology, IEA based on ADRB1 (Hsa), Adrb1 (Rno) | marker via orthology, IEA based on ADRB1 (Hsa)
- adrb2: implicated via orthology, IEA based on ADRB2 (Hsa)
- agt: implicated via orthology, IEA based on Agt (Rno)
- agtr1: marker via orthology, IEA based on Agtr1a (Rno), Agtr1b (Rno) | implicated via orthology, IEA based on AGTR1 (Hsa), Agtr1a (Rno); IEA based on AGTR1 (Hsa)
- agtrap: marker via orthology, IEA based on Agtrap (Rno)
- agxt2: implicated via orthology, IEA based on AGXT2 (Hsa)
- ahr: marker via orthology, IEA based on Ahr (Rno)
- akr1b1 (aldo-keto reductase family 1, member B1 (aldose reductase)): implicated via orthology, IEA based on Akr1b1 (Rno)
- akt1: implicated via orthology, IEA based on Akt1 (Rno)
- alb: marker via orthology, IEA based on ALB (Hsa)
- aldh2: marker via orthology, IEA based on Aldh2 (Rno)
- ampd1 (adenosine monophosphate deaminase 1): implicated via orthology, IEA based on AMPD1 (Hsa)
- ank2: implicated via orthology, IEA based on ANK2 (Hsa)
- ankrd1: implicated via orthology, IEA based on Ankrd1 (Rno)
- anxa2: marker via orthology, IEA based on Anxa2 (Rno)
- anxa5 (annexin A5): marker via orthology, IEA based on Anxa5 (Rno)
- apcs.2: implicated via orthology, IEA based on CRP (Hsa) | marker via orthology, IEA based on CRP (Hsa), Crp (Rno)
- apcs.3: implicated via orthology, IEA based on CRP (Hsa) | marker via orthology, IEA based on CRP (Hsa), Crp (Rno)
- apln: marker via orthology, IEA based on Apln (Rno)
- apoa4: implicated via orthology, IEA based on APOA4 (Hsa)
- apob: implicated via orthology, IEA based on APOB (Hsa)
- apoe: implicated via orthology, IEA based on APOE (Hsa)
- arnt: marker via orthology, IEA based on Arnt (Rno)
- atf3: implicated via orthology, IEA based on ATF3 (Hsa)
- atg16l1: marker via orthology, IEA based on Atg16l1 (Rno)
- atg5: marker via orthology, IEA based on Atg5 (Rno)
- atp1a2: implicated via orthology, IEA based on Atp1a2 (Rno)
- atp2a1: implicated via orthology, IEA based on SERCA (Dme)
- atp2a2: implicated via orthology, IEA based on Atp2a2 (Rno), SERCA (Dme) | marker via orthology, IEA based on Atp2a2 (Rno)
- atp2a3: implicated via orthology, IEA based on SERCA (Dme)
- atp5f1d: marker via orthology, IEA based on Atp5f1d (Rno)
- atp5pf: marker via orthology, IEA based on Atp5pf (Rno)
- avpr1a: implicated via orthology, IEA based on Avpr1a (Rno)
- azgp1 (provisional): implicated via orthology, IEA based on HFE (Hsa)
- bad: implicated via orthology, IEA based on Bad (Rno)
- bak1: implicated via orthology, IEA based on Bak1 (Rno)
- bax: marker via orthology, IEA based on Bax (Rno)
- bcl2: marker via orthology, IEA based on Bcl2 (Rno)
- bdkrb2: marker via orthology, IEA based on Bdkrb2 (Rno)
- becn1: marker via orthology, IEA based on Becn1 (Rno)
- bmp10: marker via orthology, IEA based on Bmp10 (Rno)
- ca9 (carbonic anhydrase IX): marker via orthology, IEA based on Ca9 (Rno)
- cacna1g: marker via orthology, IEA based on Cacna1g (Rno)
- cacna2d2: marker via orthology, IEA based on CACNA2D2 (Hsa), Cacna2d2 (Rno) | implicated via orthology, IEA based on Cacna2d2 (Rno)
- camk2d: marker via orthology, IEA based on Camk2d (Rno)
- casp1 (caspase 1): marker via orthology, IEA based on Casp12 (Rno)
- casp10: marker via orthology, IEA based on Casp8 (Rno)
- casp3.2: marker via orthology, IEA based on Casp3 (Rno)
- casp8: marker via orthology, IEA based on Casp8 (Rno)
- casp9: marker via orthology, IEA based on Casp9 (Rno)
- cat: marker via orthology, IEA based on Cat (Rno)
- cat.2: marker via orthology, IEA based on Cat (Rno)
- cat.3: marker via orthology, IEA based on Cat (Rno)
- cav1: marker via orthology, IEA based on Cav1 (Rno)
- ccn1: implicated via orthology, IEA based on CCN1 (Hsa)
- ccn2: implicated via orthology, IEA based on Ccn2 (Rno)
- ccnd2: marker via orthology, IEA based on Ccnd2 (Rno)
- ccr2: implicated via orthology, IEA based on CCR5 (Hsa)
- cd14: marker via orthology, IEA based on CD14 (Hsa)
- cd247: implicated via orthology, IEA based on Cd247 (Rno)
- cd36: implicated via orthology, IEA based on Cd36 (Rno); IEA based on CD36 (Hsa) | marker via orthology, IEA based on CD36 (Hsa), Cd36 (Rno)
- cd36l: implicated via orthology, IEA based on Cd36 (Rno); IEA based on CD36 (Hsa) | marker via orthology, IEA based on CD36 (Hsa), Cd36 (Rno)
- cd40 (CD40 molecule, TNF receptor superfamily member 5): implicated via orthology, IEA based on CD40 (Hsa), Cd40 (Rno)
- cd40lg: implicated via orthology, IEA based on Cd40lg (Rno) | marker via orthology, IEA based on CD40LG (Hsa), Cd40lg (Rno)
- cd44: marker via orthology, IEA based on Cd44 (Rno)
- cdh5 (cadherin 5): marker via orthology, IEA based on Cdh5 (Rno)
- cdkn1b: marker via orthology, IEA based on Cdkn1b (Rno)
- cetp: implicated via orthology, IEA based on CETP (Hsa)
- cnot1: implicated via orthology, IEA based on Not1 (Dme)
- cnot4: implicated via orthology, IEA based on Cnot4 (Dme)
- cnot6l: implicated via orthology, IEA based on twin (Dme)
- cnot7: implicated via orthology, IEA based on Pop2 (Dme)
- cnot8: implicated via orthology, IEA based on Pop2 (Dme)
- col1a1: implicated via orthology, IEA based on Col1a1 (Rno)
- col3a1: marker via orthology, IEA based on Col3a1 (Rno)
- coq7: marker via orthology, IEA based on Coq7 (Rno)
- corin: implicated via orthology, IEA based on CORIN (Hsa) | marker via orthology, IEA based on Corin (Rno)
- cox5b: marker via orthology, IEA based on Cox5b (Rno)
- cox5b.2: marker via orthology, IEA based on Cox5b (Rno)
- cp: marker via orthology, IEA based on Cp (Rno)
- cpb2: implicated via orthology, IEA based on CPB2 (Hsa)
- cpt1a (carnitine palmitoyltransferase 1A): marker via orthology, IEA based on Cpt1a (Rno)
- crem: implicated via orthology, IEA based on CREM (Hsa)
- crp.1: marker via orthology, IEA based on CRP (Hsa), Crp (Rno) | implicated via orthology, IEA based on CRP (Hsa)
- crp.2: implicated via orthology, IEA based on CRP (Hsa) | marker via orthology, IEA based on CRP (Hsa), Crp (Rno)
- cryab: implicated via orthology, IEA based on Cryab (Rno)
- cs: implicated via orthology, IEA based on Cs (Rno)
- csf3: implicated via orthology, IEA based on CSF3 (Hsa)
- csrp3 (cysteine and glycine rich protein 3): marker via orthology, IEA based on Csrp3 (Rno)
- ctf1: marker via orthology, IEA based on CTF1 (Hsa)
- ctnnd1: marker via orthology, IEA based on Ctnnd1 (Rno)
- ctsg: implicated via orthology, IEA based on CMA1 (Hsa)
- cxcr4: implicated via orthology, IEA based on Cxcr4 (Rno)
- cyba: implicated via orthology, IEA based on CYBA (Hsa)
- cyp11a1: marker via orthology, IEA based on Cyp11a1 (Rno)
- cyp11b1: marker via orthology, IEA based on Cyp11b1 (Rno) | implicated via orthology, IEA based on CYP11B2 (Hsa), Cyp11b2 (Rno)
- cyp1a1: marker via orthology, IEA based on Cyp1a1 (Rno)
- cyp1b1: implicated via orthology, IEA based on Cyp1b1 (Rno)
- dab2ip: implicated via orthology, IEA based on DAB2IP (Hsa)
- dll4: marker via orthology, IEA based on Dll4 (Rno)
- drd2 (dopamine receptor D2): implicated via orthology, IEA based on Drd2 (Rno)
- dsc3: marker via orthology, IEA based on Dsc2 (Rno)
- dsg2: marker via orthology, IEA based on Dsg2 (Rno)
- dusp1: marker via orthology, IEA based on Dusp1 (Rno)
- dusp5: marker via orthology, IEA based on Dusp5 (Rno)
- dyrk1a: marker via orthology, IEA based on Dyrk1a (Rno)
- ece1: marker via orthology, IEA based on Ece1 (Rno)
- edn1: marker via orthology, IEA based on Edn1 (Rno)
- ednra: marker via orthology, IEA based on EDNRA (Hsa)
- ednrb: marker via orthology, IEA based on EDNRB (Hsa)
- egfr: implicated via orthology, IEA based on Egfr (Rno)
- eif4e: implicated via orthology, IEA based on Eif4e (Rno)
- eif4g1: marker via orthology, IEA based on Eif4g1 (Rno)
- enpp1: implicated via orthology, IEA based on ENPP1 (Hsa)
- ep300: marker via orthology, IEA based on Ep300 (Rno)
- ephx2: implicated via orthology, IEA based on EPHX2 (Hsa)
- epx: marker via orthology, IEA based on MPO (Hsa)
- erbb2: marker via orthology, IEA based on ERBB2 (Hsa)
- errfi1: implicated via orthology, IEA based on Errfi1 (Rno)
- esr2: implicated via orthology, IEA based on ESR2 (Hsa)
- ezh2: marker via orthology, IEA based on Ezh2 (Rno)
- f12: marker via orthology, IEA based on F12 (Hsa)
- f13a1: implicated via orthology, IEA based on F13A1 (Hsa)
- f2: marker via orthology, IEA based on F2 (Hsa)
- f3: implicated via orthology, IEA based on F3 (Hsa)
- f5: implicated via orthology, IEA based on F5 (Hsa)
- fads1: marker via orthology, IEA based on Fads1 (Rno)
- fads2: marker via orthology, IEA based on Fads2 (Rno)
- fbn1: marker via orthology, IEA based on Fbn1 (Rno) | implicated via orthology, IEA based on Fbn1 (Mmu)
- fgf2: marker via orthology, IEA based on FGF2 (Hsa), Fgf2 (Rno)
- fkbp1b: marker via orthology, IEA based on Fkbp1b (Rno)
- fn1: marker via orthology, IEA based on Fn1 (Rno)
- foxo3 (forkhead box O3): marker via orthology, IEA based on Foxo3 (Rno)
- fto: implicated via orthology, IEA based on FTO (Hsa)
- fxyd1: implicated via orthology, IEA based on Fxyd1 (Rno)
- fzd2: marker via orthology, IEA based on Fzd2 (Rno)
- gch1: implicated via orthology, IEA based on GCH1 (Hsa)
- gdf1 (growth differentiation factor 1): marker via orthology, IEA based on GDF1 (Hsa)
- gdf3: marker via orthology, IEA based on GDF1 (Hsa)
- ggt1 (gamma-glutamyltransferase 1): marker via orthology, IEA based on GGT1 (Hsa)
- gh2: implicated via orthology, IEA based on GH1 (Hsa)
- ghrl: implicated via orthology, IEA based on GHRL (Hsa) | marker via orthology, IEA based on Ghrl (Rno)
- ghsr: marker via orthology, IEA based on Ghsr (Rno)
- gja1 (gap junction protein alpha 1): marker via orthology, IEA based on Gja1 (Rno)
- gnai2: implicated via orthology, IEA based on Gnai2 (Rno)
- gpi: implicated via orthology, IEA based on Pgi (Dme)
- gpt: marker via orthology, IEA based on Gpt (Rno)
- gpx1: marker via orthology, IEA based on GPX1 (Hsa)
- gpx3: marker via orthology, IEA based on GPX3 (Hsa), Gpx3 (Rno)
- gpx4: marker via orthology, IEA based on GPX4 (Hsa)
- grk3: marker via orthology, IEA based on Grk3 (Rno)
- gsk3b: implicated via orthology, IEA based on Gsk3b (Rno)
- gsn: marker via orthology, IEA based on Gsn (Rno)
- gsr: marker via orthology, IEA based on Gsr (Rno)
- gstm1: marker via orthology, IEA based on Gstm2 (Rno), Gstm3 (Rno)
- hamp: marker via orthology, IEA based on Hamp (Rno)
- hand1: marker via orthology, IEA based on Hand1 (Rno)
- hand2: marker via orthology, IEA based on Hand2 (Rno)
- has1: marker via orthology, IEA based on Has1 (Rno)
- has2: marker via orthology, IEA based on Has2 (Rno)
- hcn2: marker via orthology, IEA based on Hcn2 (Rno)
- hdac1: marker via orthology, IEA based on Hdac1 (Rno)
- hdac5: marker via orthology, IEA based on Hdac5 (Rno)
- hdac8: marker via orthology, IEA based on Hdac8 (Rno)
- hif1a: marker via orthology, IEA based on Hif1a (Rno)
- hmgb1: implicated via orthology, IEA based on HMGB1 (Hsa)
- hmgcr: implicated via orthology, IEA based on HMGCR (Hsa)
- hmox1: marker via orthology, IEA based on HMOX1 (Hsa), Hmox1 (Rno) | implicated via orthology, IEA based on HMOX1 (Hsa)
- hras: implicated via orthology, IEA based on Ras85D (Dme)
- hsd11b1: implicated via orthology, IEA based on HSD11B1 (Hsa)
- hsf1: implicated via orthology, IEA based on Hsf1 (Rno)
- hsp70: implicated via orthology, IEA based on HSPA1A (Hsa)
- hspa1b: implicated via orthology, IEA based on HSPA1A (Hsa)
- hspa1l: implicated via orthology, IEA based on HSPA1A (Hsa)
- hspb7: implicated via orthology, IEA based on hspb7 (Dre)
- hspd1: marker via orthology, IEA based on Hspd1 (Rno) | implicated via orthology, IEA based on HSPD1 (Hsa)
- igf1 (insulin like growth factor 1): implicated via orthology, IEA based on IGF1 (Hsa), Igf1 (Rno) | marker via orthology, IEA based on Igf1 (Rno); IEA based on IGF1 (Hsa)
- igf1r: implicated via orthology, IEA based on Igf1r (Rno)
- igfals: implicated via orthology, IEA based on IGFALS (Hsa)
- igfbp5: implicated via orthology, IEA based on IGFBP5 (Hsa)
- il18: implicated via orthology, IEA based on Il18 (Rno)
- il1b (interleukin 1 beta): marker via orthology, IEA based on Il1b (Rno) | implicated via orthology, IEA based on IL1B (Hsa)
- il6: marker via orthology, IEA based on IL6 (Hsa), Il6 (Rno)
- irf8 (interferon regulatory factor 8): implicated via orthology, IEA based on IRF8 (Hsa)
- itga2 (integrin subunit alpha 2): implicated via orthology, IEA based on ITGA2 (Hsa)
- itga3: marker via orthology, IEA based on Itga3 (Rno)
- itgad: marker via orthology, IEA based on ITGAM (Hsa)
- itgav: implicated via orthology, IEA based on ITGAV (Hsa)
- itgb3: implicated via orthology, IEA based on ITGB3 (Hsa)
- jak2: marker via orthology, IEA based on Jak2 (Rno)
- jun: marker via orthology, IEA based on Jun (Rno)
- jup: implicated via orthology, IEA based on JUP (Hsa)
- kat2b: implicated via orthology, IEA based on KAT2B (Hsa)
- kat8: implicated via orthology, IEA based on KAT8 (Hsa)
- kcna5: implicated via orthology, IEA based on Kcna5 (Rno)
- kcne1: marker via orthology, IEA based on Kcne1 (Rno)
- kcne2: marker via orthology, IEA based on Kcne2 (Rno)
- kcnj11: marker via orthology, IEA based on Kcnj11 (Rno)
- kcnj8: marker via orthology, IEA based on Kcnj8 (Rno) | implicated via orthology, IEA based on KCNJ8 (Hsa)
- kcnk18: implicated via orthology, IEA based on sand (Dme)
- kcnk2: marker via orthology, IEA based on Kcnk2 (Rno)
- kcnmb1: implicated via orthology, IEA based on KCNMB1 (Hsa)
- kcnn4 (potassium channel, calcium activated intermediate/small conductance subfamily N alpha, member 4): marker via orthology, IEA based on Kcnn4 (Rno) | implicated via orthology, IEA based on Kcnn4 (Rno)
- kdr: marker via orthology, IEA based on KDR (Hsa)
- kdrl: marker via orthology, IEA based on FLT1 (Hsa)
- klf15 (KLF transcription factor 15): marker via orthology, IEA based on Klf15 (Rno)
- kras (KRAS proto-oncogene, GTPase): implicated via orthology, IEA based on Ras85D (Dme)
- krasl: implicated via orthology, IEA based on Ras85D (Dme)
- lepr: implicated via orthology, IEA based on LEPR (Hsa); IEA based on Lepr (Rno)
- lgals2: implicated via orthology, IEA based on LGALS2 (Hsa)
- lifr: marker via orthology, IEA based on Lifr (Rno)
- lipc: implicated via orthology, IEA based on LIPC (Hsa)
- lipe: implicated via orthology, IEA based on Lipe (Rno)
- LOC100485189: implicated via orthology, IEA based on KLK1 (Hsa)
- LOC100485347: implicated via orthology, IEA based on KLK1 (Hsa)
- LOC100485637: marker via orthology, IEA based on MYH7 (Hsa), Myh6 (Rno), Myh7 (Rno)
- LOC100485927: implicated via orthology, IEA based on Tlr2 (Rno)
- LOC100487533: implicated via orthology, IEA based on KLK1 (Hsa)
- LOC100487769: marker via orthology, IEA based on Crp (Rno)
- LOC100489587: marker via orthology, IEA based on Crp (Rno)
- LOC100489659 (C-reactive protein): marker via orthology, IEA based on Crp (Rno)
- LOC100489735 (matrix metalloproteinase-18): implicated via orthology, IEA based on MMP3 (Hsa)

Disease: heart disease
A cardiovascular system disease that involves the heart.
Identifier: DOID:114
Synonyms: cardiac disease; cardiac diseases; heart diseases
Parent terms: is a thoracic disease; is a cardiovascular system disease
Child terms with annotated genes: hereditary systemic amyloidosis 1 (1); cardiomyopathy (693); endocardium disease (26); pericardium disease (2); chronic atrial and intestinal dysrhythmia (1); FICUS syndrome (1); GM1 gangliosidosis type 1 (1); immunoglobulin light chain amyloidosis (4); agenesis of corpus callosum, cardiac, ocular, and genital syndrome (1); lethal congenital glycogen storage disease of heart (2); heart conduction disease (126); endocarditis (3); cystic echinococcosis (3); congenital heart disease (426); heart valve disease (268); congestive heart failure (293); Cardiac Arrhythmias (114); Cardiomegaly (311); Ventricular Outflow Obstruction (213); Myocardial Ischemia (545); heart aneurysm (3)
